# TG(20:3n6/14:1(9Z)/18:3(9Z,12Z,15Z))

Organism: Homo sapiens
Source: Harmonizome dataset HMDB Metabolites of Enzymes
Set type: metabolite
Association: protein-metabolite associations by manual literature curation
Measurement: association by literature curation

Genes (34):
APOA1, APOA4, APOA5, APOB, APOC3, APOE, CD36, CEL, CES1, CETP, CPT1A, CPT1B, CPT2, DGAT1, DGAT2, LIPA, LIPC, LIPE, LIPF, LIPG, LPL, MGLL, MOGAT1, MOGAT2, MOGAT3,
MTTP, P4HB, PLB1, PNLIP, PNLIPRP1, PNLIPRP2, PNPLA3, PNPLA4, SLC27A1

Link: http://www.hmdb.ca/metabolites/HMDB53742
